neuropathies
Homo sapiens, Harmonizome dataset GeneRIF Biological Term Annotations

Set type: biological term
Association: gene-biological term associations from literature-supported statements describing functions of genes
Measurement: association by literature curation

Genes (30):
SOD1 EGR2 TMEM126A MTM1 MTMR2 DYNC1H1 SERPINF1 GSTT1 HINT1 CSGALNACT1 FBLN5 GSTM1 MPZ OPA1 CHSY1 MMP2 SBF2 NAB1 SCN9A TNF TRPA1 CD1A TARDBP PMP22 NPBWR1
NAB2 POU3F1 GDAP1 SPTLC2 TRPV4
